# Thex_446, allen brain

Organism: Homo sapiens
Source: Human Reference Atlas ASCT+B tables
Organ: allen brain
References: Siletti, Kimberly et al. 2022. "Transcriptomic diversity of cell types across the adult human brain." bioRxiv. https://doi.org/10.1101/2022.10.12.511898; https://doi.org/10.1101/2022.10.12.511898

Gene markers (2):
DCDC2C, RP11-354K4.2

Located in: thalamus
